# absent outer hair cell stereocilia

Organism: Mus musculus
Source: Mouse Genome Informatics, Mammalian Phenotype annotations of single-gene genotypes

complete absence of the nonmotile, actin-filled specialized microvilli (stereocilia) which are normally arrayed on cochlear outer hair cells

Genes whose perturbation gives this phenotype (10):
- Atp2b2 (ATPase, Ca++ transporting, plasma membrane 2): Atp2b2<dfw>/Atp2b2<dfw> PMID:11875276
- Cacna1d (calcium channel, voltage-dependent, L type, alpha 1D subunit): Cacna1d<tm1Hssh>/Cacna1d<tm1Hssh> PMID:15357422
- Cdh23 (cadherin related 23 (otocadherin)): Cdh23<v-Alb>/Cdh23<v-Alb> PMID:11138008; Cdh23<v-2J>/Cdh23<v-2J> PMID:11138008
- Cldn14 (claudin 14): Cldn14<tm1Tbf>/Cldn14<tm1Tbf> PMID:12913076
- Gfi1 (growth factor independent 1 transcription repressor): Gfi1<tm4Tmo>/Gfi1<tm4Tmo> PMID:16397623; Gfi1<tm3(Gfib1)Tmo>/Gfi1<tm3(Gfib1)Tmo> PMID:16397623
- Kcne1 (potassium voltage-gated channel, Isk-related subfamily, member 1): Kcne1<pkr>/Kcne1<pkr> PMID:11003695
- Msrb3 (methionine sulfoxide reductase B3): Msrb3<tm1Hyk>/Msrb3<tm1Hyk> PMID:24191262
- Pou4f3 (POU domain, class 4, transcription factor 3): Pou4f3<tm1Rsd>/Pou4f3<tm1Rsd> PMID:8637595
- rda: rda/rda PMID:22558334
- Wfs1 (wolframin ER transmembrane glycoprotein): Wfs1<tm1.1Bedel>/Wfs1<tm1.1Bedel> PMID:37386014

Identifier: MP:0004530
Parent terms: is a abnormal outer hair cell stereociliary bundle morphology
